Organism: Mus musculus
Source: miEAA, GO Annotations indirect mature

microRNAs (16):
mmu-miR-495-3p, mmu-miR-466i-5p, mmu-miR-466k, mmu-miR-125b-5p, mmu-miR-466m-5p, mmu-miR-466l-5p, mmu-miR-1192, mmu-miR-26a-5p, mmu-miR-146a-5p, mmu-miR-324-5p, mmu-miR-466j, mmu-miR-466h-5p, mmu-miR-669m-5p, mmu-miR-466n-5p, mmu-miR-326-3p, mmu-miR-466d-5p

microRNA set: midgut development (GO:0007494)
